microRNA set: SGTA
Species: Homo sapiens
Database: miEAA, NPInter precursor

microRNAs (2):
hsa-mir-320a, hsa-mir-150
